GOBP_GENERATION_OF_PRECURSOR_METABOLITES_AND_ENERGY
Homo sapiens, MSigDB 2026.2.Hs, GO biological process

generation of precursor metabolites and energy

Exact source: GO:0006091

Members (429):
ABCD1, ACACB, ACADM, ACADVL, ACO1, ACO2, ACOX1, ACSM1, ACTN3, ADCY10, ADGRF5, ADIPOQ, ADPGK, ADRB3, ADSL, AGL, AIFM2, AK4, AKR1E2, AKT1, AKT2, ALDH1L1, ALDH1L2, ALDOA, ALDOB,
ALDOC, ANTKMT, APP, ARL2, ARNT, ASIP, ATG12, ATG2A, ATG2B, ATG3, ATP5F1A, ATP5F1B, ATP5F1C, ATP5F1D, ATP5F1E, ATP5F1EP2, ATP5IF1, ATP5ME, ATP5MF, ATP5MG, ATP5MGL, ATP5PB, ATP5PD, ATP5PF, ATP5PO,
ATP7A, ATPSCKMT, AVP, AVPR1A, BCKDK, BLOC1S1, BPGM, C2orf69, CBFA2T3, CCNB1, CDK1, CEBPA, CHCHD2, CHCHD5, COQ10A, COQ10B, COX4I1, COX4I2, COX5A, COX5B, COX6A1, COX6A2, COX6B1, COX6B2, COX6C,
COX7A1, COX7A2, COX7A2L, COX7A2P2, COX7B, COX7B2, COX7C, COX8A, COX8C, COXFA4, COXFA4L2, CROT, CS, CSKMT, CXXC5, CYB561, CYC1, CYCS, DERA, DGUOK, DHRS2, DHTKD1, DLAT, DLD, DLST,
DNAJC30, DYRK2, EIF6, ENO1, ENO2, ENO3, ENO4, ENOX2, ENPP1, EP300, EPM2A, EPM2AIP1, ETFA, ETFB, ETFDH, ETFRF1, FBP1, FDX1, FDX2, FDXR, FECH, FH, FLCN, FOXK1, FOXK2,
G6PC1, G6PD, GAA, GABARAPL1, GAPDH, GAPDHS, GBE1, GCGR, GCK, GCKR, GCSH, GFPT1, GFPT2, GHITM, GIPR, GIT1, GNPDA1, GPI, GRB10, GSK3A, GSK3B, GYG1, GYG2, GYS1, GYS2,
H6PD, HCCS, HDAC4, HIF1A, HK1, HK2, HK3, HKDC1, IDE, IDH1, IDH2, IDH3A, IDH3B, IDH3G, IFNAR1, IFNG, IFNLR1, IGF1, IGF2, IL10RB, IL4, INPP5K, INS, INSR, IRS1,
IRS2, ISCU, JMJD8, KGD4, KHK, L2HGDH, LDHA, LDHAL6A, LDHAL6B, LDHB, LDHC, LEP, LEPR, LYRM7, MACROH2A1, MCHR1, MDH1, MDH1B, MDH2, MFN2, MIMS2, MIR1271, MIR15B, MIR195, MIR210,
MLDHR, MLST8, MLXIPL, MRAP2, MT-ATP6, MT-ATP8, MT-CO1, MT-CO2, MT-CO3, MT-CYB, MT-ND1, MT-ND2, MT-ND3, MT-ND4, MT-ND4L, MT-ND5, MT-ND6, MTCO2P12, MTFR1, MTFR1L, MTFR2, MTLN, MTOR, NCOR1, NDOR1,
NDUFA1, NDUFA10, NDUFA11, NDUFA12, NDUFA13, NDUFA2, NDUFA3, NDUFA5, NDUFA6, NDUFA7, NDUFA8, NDUFA9, NDUFAB1, NDUFAF1, NDUFB1, NDUFB10, NDUFB11, NDUFB2, NDUFB3, NDUFB4, NDUFB5, NDUFB6, NDUFB7, NDUFB8, NDUFB9,
NDUFC1, NDUFC2, NDUFC2-KCTD14, NDUFS1, NDUFS2, NDUFS3, NDUFS4, NDUFS5, NDUFS6, NDUFS7, NDUFS8, NDUFV1, NDUFV2, NDUFV3, NHLRC1, NIT2, NNT, NOP53, NOS2, NR1D1, NR4A3, NUPR1, OAS1, OGDH, OGDHL,
OGT, OPN3, OXA1L, P2RX7, PARK7, PASK, PDHA1, PDHA2, PDHB, PDHX, PDIA5, PDK1, PDK2, PDK3, PDK4, PDP1, PDPR, PDX1, PER2, PFKFB1, PFKFB2, PFKFB3, PFKFB4, PFKL, PFKM,
PFKP, PGAM1, PGAM2, PGAM4, PGD, PGK1, PGK2, PGLS, PGM1, PGM2, PHKA1, PHKA2, PHKB, PHKG1, PHKG2, PID1, PINK1, PKLR, PKM, PLEC, PNPT1, POMC, POR, PPARA, PPARD,
PPARGC1A, PPIF, PPP1CA, PPP1R2, PPP1R3A, PPP1R3B, PPP1R3C, PPP1R3D, PPP1R3E, PPP1R3F, PPP1R3G, PPP2CA, PRDM16, PRELID1, PRKAA1, PRKAA2, PRKACA, PRKAG1, PRKAG2, PRKAG3, PRPS2, PRXL2C, PSEN1, PTH, PYGB,
PYGL, PYGM, RB1CC1, RBKS, RBPJ, RHOA, RPE, RPEL1, RPIA, RPTOR, SDHA, SDHAF2, SDHAF4, SDHB, SDHC, SDHD, SELENOS, SHMT2, SHPK, SIRT3, SIRT4, SIRT6, SLC25A13, SLC25A14, SLC25A33,
SLC25A4, SLC25A51, SLC2A6, SLC4A4, SNCA, SORBS1, SRC, STARD7, STBD1, STING1, STOML2, SUCLA2, SUCLG1, SUCLG2, SURF1, SURMIR, TALDO1, TEFM, THTPA, TIGAR, TKT, TNF, TP53, TPI1, TPK1,
TRAP1, TRIM63, TRPV4, UCHL1, UCN, UCP2, UGP2, UQCC2, UQCC3, UQCR10, UQCR11, UQCRB, UQCRC1, UQCRC2, UQCRFS1, UQCRFS1P1, UQCRH, UQCRHL, UQCRQ, VCP, VPS54, WDR45, WDR45B, WDR93, WIPI1,
WIPI2, XYLB, ZBTB20, ZBTB7A
